Gene list: TG(16:0/20:1(11Z)/20:5(5Z,8Z,11Z,14Z,17Z))
Species: Homo sapiens
Database: Harmonizome dataset HMDB Metabolites of Enzymes
Link: http://www.hmdb.ca/metabolites/HMDB44161
Set type: metabolite
Association: protein-metabolite associations by manual literature curation
Measurement: association by literature curation

Genes (34):
APOA1, APOA4, APOA5, APOB, APOC3, APOE, CD36, CEL, CES1, CETP, CPT1A, CPT1B, CPT2, DGAT1, DGAT2, LIPA, LIPC, LIPE, LIPF, LIPG, LPL, MGLL, MOGAT1, MOGAT2, MOGAT3,
MTTP, P4HB, PLB1, PNLIP, PNLIPRP1, PNLIPRP2, PNPLA3, PNPLA4, SLC27A1
